Organism: Homo sapiens
Source: Probes & Drugs

Targets (6):
- SLC6A3 (solute carrier family 6 member 3): cellular pActivity 5.97
- CHRNB4 (cholinergic receptor nicotinic beta 4 subunit): cellular pActivity 4.04
- CHRNB2 (cholinergic receptor nicotinic beta 2 subunit): cellular pActivity 5.19
- SLC6A2 (solute carrier family 6 member 2): cellular pActivity 6.26
- CHRNA3 (cholinergic receptor nicotinic alpha 3 subunit): cellular pActivity 5.05
- CHRNA4 (cholinergic receptor nicotinic alpha 4 subunit): cellular pActivity 5.19

Compound: PD178002
